# cellular response to estradiol stimulus

Organism: Sus scrofa
Source: Gene Ontology annotations
Aspect: biological process
Evidence codes: IBA biological aspect of ancestor; IEA electronic annotation; ISS sequence or structural similarity

Any process that results in a change in state or activity of a cell (in terms of movement, secretion, enzyme production, gene expression, etc.) as a result of stimulus by estradiol, a C18 steroid hormone hydroxylated at C3 and C17 that acts as a potent estrogen.

Genes annotated directly (7):
- ESR1 (estrogen receptor 1): involved in, ISS; IEA
- GPER1 (G protein-coupled estrogen receptor 1): involved in, IBA; IEA
- MYOD1 (myogenic differentiation 1): involved in, IEA; ISS
- MYOG (myogenin): involved in, IEA; ISS
- NRIP1 (nuclear receptor interacting protein 1): involved in, IBA; IEA
- RAMP3 (receptor activity modifying protein 3): involved in, IEA; ISS
- SSTR1 (somatostatin receptor 1): involved in, IBA

Genes annotated directly: involved in, IEA (10):
- CRHBP (corticotropin releasing hormone binding protein)
- ESR2 (estrogen receptor 2)
- H2AZ1 (H2A.Z variant histone 1)
- KAT5 (lysine acetyltransferase 5)
- LCOR (ligand dependent nuclear receptor corepressor)
- MIMS2 (mitochondrial inner membrane scaffold 2)
- NCOA3 (nuclear receptor coactivator 3)
- POU4F1 (POU class 4 homeobox 1)
- SFRP1 (secreted frizzled related protein 1)
- ZNF703 (zinc finger protein 703)

Identifier: GO:0071392
Synonyms: cellular response to E2 stimulus
Parent terms: is a response to estradiol; is a cellular response to lipid; is a cellular response to oxygen-containing compound
